# GO0002523 leukocyte migration involved in inflammatory response

Organism: Homo sapiens
Source: miEAA, miRWalk GO mature

microRNAs (13):
- hsa-miR-10a-5p
- hsa-miR-1256
- hsa-miR-125b-5p
- hsa-miR-155-5p
- hsa-miR-17-3p
- hsa-miR-17-5p
- hsa-miR-193b-3p
- hsa-miR-196a-5p
- hsa-miR-221-3p
- hsa-miR-222-3p
- hsa-miR-31-5p
- hsa-miR-335-5p
- hsa-miR-98-5p
